Gene list: CDK9
Species: Homo sapiens
Database: Enrichr library KEA 2015
Set type: substrates of a kinase
Resource: http://amp.pharm.mssm.edu/Enrichr

Genes (11):
- NCOA2 (nuclear receptor coactivator 2)
- SUPT5H (SPT5 homolog, DSIF elongation factor subunit)
- RCHY1 (ring finger and CHY zinc finger domain containing 1)
- CDK9 (cyclin dependent kinase 9)
- TP53 (tumor protein p53)
- POLR2A (RNA polymerase II subunit A)
- RB1 (RB transcriptional corepressor 1)
- PPARG (peroxisome proliferator activated receptor gamma)
- SMAD1 (SMAD family member 1)
- H1-1 (H1.1 linker histone, cluster member)
- SMAD3 (SMAD family member 3)
